# GLI

Organism: Homo sapiens
Source: Harmonizome dataset MotifMap Predicted Transcription Factor Targets
Set type: transcription factor
Association: target gene-transcription factor associations predicted using known transcription factor binding site motifs
Measurement: association by computational motif search

GLI family zinc finger 1. This gene encodes a member of the Kruppel family of zinc finger proteins. The encoded transcription factor is activated by the sonic hedgehog signal transduction cascade and regulates stem cell proliferation. The activity and nuclear localization of this protein is negatively regulated by p53 in an inhibitory loop. Multiple transcript variants encoding different isoforms have been found for this gene. [provided by RefSeq, May 2009] (NCBI Entrez Gene Database, 2735)

Genes (46):
- ADAR (adenosine deaminase RNA specific)
- ADGRL3 (adhesion G protein-coupled receptor L3)
- ADK (adenosine kinase)
- CASP2 (caspase 2)
- CFC1B (cryptic, EGF-CFC family member 1B)
- CHD3 (chromodomain helicase DNA binding protein 3)
- CLN6 (CLN6 transmembrane ER protein)
- CNTNAP1 (contactin associated protein 1)
- CXXC5 (CXXC finger protein 5)
- DLGAP4 (DLG associated protein 4)
- DNER (delta/notch like EGF repeat containing)
- ERF (ETS2 repressor factor)
- EXTL3 (exostosin like glycosyltransferase 3)
- FAM110D (family with sequence similarity 110 member D)
- FANCD2 (FA complementation group D2)
- FNDC1 (fibronectin type III domain containing 1)
- FSTL3 (follistatin like 3)
- FUBP3 (far upstream element binding protein 3)
- GABRG2 (gamma-aminobutyric acid type A receptor subunit gamma2)
- GLI1 (GLI family zinc finger 1)
- GTF2IRD1 (GTF2I repeat domain containing 1)
- HES1 (hes family bHLH transcription factor 1)
- IRF9 (interferon regulatory factor 9)
- KCND2 (potassium voltage-gated channel subfamily D member 2)
- LPCAT3 (lysophosphatidylcholine acyltransferase 3)
- MAP7D1 (MAP7 domain containing 1)
- MIR593 (microRNA 593)
- MIR873 (microRNA 873)
- MIR96 (microRNA 96)
- NTN3 (netrin 3)
- NUS1 (NUS1 dehydrodolichyl diphosphate synthase subunit)
- PRR3 (proline rich 3)
- RAB34 (RAB34, member RAS oncogene family)
- SH3BP1 (SH3 domain binding protein 1)
- SLC4A4 (solute carrier family 4 member 4)
- SOX8 (SRY-box transcription factor 8)
- SP7 (Sp7 transcription factor)
- SPATS1 (spermatogenesis associated serine rich 1)
- SYNPO2 (synaptopodin 2)
- TENM3 (teneurin transmembrane protein 3)
- THADA (THADA armadillo repeat containing)
- TLE4 (TLE family member 4, transcriptional corepressor)
- TRIM71 (tripartite motif containing 71)
- TSKU (tsukushi, small leucine rich proteoglycan)
- UPF1 (UPF1 RNA helicase and ATPase)
- ZNRF3 (zinc and ring finger 3)
